Organism: Drosophila melanogaster
Source: FlyBase phenotype annotations (phenotypic class, or the anatomical structure affected)

Genes whose perturbation gives this phenotype (1):
- ms(3)10R (male sterile (3) 10R): ms(3)10R<1> PMID:4210598

Phenotype: acrosomal granule
Granule found in the acroblast in an onion stage spermatid. It is located at the apical side of the nucleus, opposite the basal body. Together with the acroblast, it serves as the site of formation of the acrosome.
Identifier: FBbt:00004948
Parent terms: is a cell component; is a male-specific anatomical entity; part of spermatid
